# Bergaptol

Organism: Homo sapiens
Source: DSigDB
Evidence: PubChem bioassay activity

Targets (4):
- CYP3A4 (cytochrome P450 family 3 subfamily A member 4): Potency 15.8489 uM
- GMNN (geminin DNA replication inhibitor): Potency 0.1836 uM
- HPGD (15-hydroxyprostaglandin dehydrogenase): Potency 15.8489 uM
- SENP8 (SUMO peptidase family member, NEDD8 specific)
